HABP4 (Homo sapiens): relations recorded in MSigDB transcription factor motif sets

HABP4 has its expression controlled by ATF1; E4F1; FOXF2; PAX3; SP1.